Set: regulation of glutamate metabolic process (GO:2000211)
Species: Drosophila melanogaster
Database: FlyEnrichr library GO Biological Process GeneRIF Predicted zscore
Set type: genes predicted for the term from their co-expression with genes already linked to it

Genes (111):
- fred (friend of echinoid)
- shep (alan shepard)
- Pur-alpha (Purine-rich binding protein-alpha)
- Rtnl1 (Reticulon-like1)
- cmpy (crimpy)
- Hs3st-A (Heparan sulfate 3-O sulfotransferase-A)
- Ggamma1 (G protein gamma subunit 1)
- Syt4 (Synaptotagmin 4)
- Mkp3 (Mitogen-activated protein kinase phosphatase 3)
- futsch (futsch)
- Snap25 (Synaptosomal-associated protein 25kDa)
- 14-3-3zeta (14-3-3zeta)
- miple1 (midkine and pleiotrophin 1)
- tau (tau)
- Sema1a (Semaphorin 1a)
- Actbeta (Activin-beta)
- Rbfox1 (RNA-binding Fox protein 1)
- Nrx-1 (Neurexin 1)
- jeb (jelly belly)
- Cadps (Calcium-dependent secretion activator)
- Vhl (von Hippel-Lindau)
- OSCP1 (Organic solute carrier partner 1)
- Dop1R1 (Dopamine 1-like receptor 1)
- Pka-C1 (Protein kinase, cAMP-dependent, catalytic subunit 1)
- Ir84a (Ionotropic receptor 84a)
- Suv3 (Suv3 helicase)
- Tace (tace)
- Lar (Leukocyte-antigen-related-like)
- tow (target of wingless)
- mei-P26 (meiotic P26)
- Aplip1 (APPL-interacting protein 1)
- Dh44-R1 (Diuretic hormone 44 receptor 1)
- Oamb (Octopamine receptor in mushroom bodies)
- Sh (Shaker)
- mGluR (metabotropic Glutamate Receptor)
- sdt (stardust)
- pre-mod(mdg4)-AD (pre-mod(mdg4)-AD)
- Rab3 (Rab3)
- Pvf3 (PDGF- and VEGF-related factor 3)
- brp (bruchpilot)
- lap (like-AP180)
- Syn (Synapsin)
- Klp64D (Kinesin-like protein at 64D)
- tutl (turtle)
- fuss (fussel)
- FMRFaR (FMRFamide Receptor)
- Or47b (Odorant receptor 47b)
- toy (twin of eyeless)
- Nlg2 (Neuroligin 2)
- Schip1 (Schwannomin interacting protein 1)
- Galphao (G protein alpha subunit o)
- Drep4 (DNA fragmentation factor-related protein 4)
- pan (pangolin)
- Hs3st-B (Heparan sulfate 3-O sulfotransferase-B)
- EndoA (Endophilin A)
- ctp (cut up)
- Dlip3 (Dorsal interacting protein 3)
- Syt1 (Synaptotagmin 1)
- CaMKII (Calcium/calmodulin-dependent protein kinase II)
- Octalpha2R (alpha2-adrenergic-like octopamine receptor)
- Scgbeta (Sarcoglycan beta)
- 2mit (2mit)
- CRMP (Collapsin Response Mediator Protein)
- fwe (flower)
- Klp68D (Kinesin-like protein at 68D)
- Ten-a (Tenascin accessory)
- eIF4EHP (eukaryotic translation initiation factor 4E homologous protein)
- pum (pumilio)
- Cow (Carrier of Wingless)
- Ddc (Dopa decarboxylase)
- Or65a (Odorant receptor 65a)
- elav (embryonic lethal abnormal vision)
- ths (thisbe)
- Dscam2 (Down syndrome cell adhesion molecule 2)
- 5-HT1A (5-hydroxytryptamine (serotonin) receptor 1A)
- RabX4 (RabX4)
- Or42b (Odorant receptor 42b)
- TkR86C (Tachykinin-like receptor at 86C)
- AGO1 (Argonaute-1)
- Shal (Shaker cognate l)
- cpo (couch potato)
- Lis-1 (Lissencephaly-1)
- Gfrl (Glial cell line-derived neurotrophic family receptor-like)
- Dop1R2 (Dopamine 1-like receptor 2)
- robo3 (roundabout 3)
- 5-HT2B (5-hydroxytryptamine (serotonin) receptor 2B)
- shi (shibire)
- Rbp (RIM-binding protein)
- side (sidestep)
- alphaSnap (alpha Soluble NSF attachment protein)
- pHCl-1 (pH-sensitive chloride channel 1)
- Appl (beta amyloid protein precursor-like)
- Lrp4 (LDL receptor related protein 4)
- TBPH (TAR DNA-binding protein-43 homolog)
- CASK (CASK)
- comm (commissureless)
- Nlg3 (Neuroligin 3)
- Or67d (Odorant receptor 67d)
- sNPF (short neuropeptide F precursor)
- hook (hook)
- Fife (fife)
- sr (stripe)
- Alk (Anaplastic lymphoma kinase)
- beat-Ia (beaten path Ia)
- nSyb (neuronal Synaptobrevin)
- unc-104 (uncoordinated-104)
- Nep3 (Neprilysin 3)
- bves (bves)
- Zyx (Zyxin)
- Syx1A (Syntaxin 1A)
- ktub (king tubby)
